Organism: Caenorhabditis elegans
Source: Alliance of Genome Resources curated wild-type expression

Genes expressed here (1):
- unc-45 (UNC-45/Cro1/She4 central domain-containing protein): (Nematoda Life Stage, in situ reporter) PMID:10648570

Structure: anterior inner longitudinal muscle left
Anterior inner longitudinal male muscle
Identifier: WBbt:0003790
Parent terms: is a inner longitudinal muscle
